Organism: Bos taurus
Source: Gene Ontology annotations
Aspect: cellular component
Evidence codes: IBA biological aspect of ancestor; IEA electronic annotation

Genes annotated directly (2):
- MAG: located in, IEA
- MBP: is active in, IBA

Further genes annotated to more specific terms (5):
CLDN19 MPDZ NCMAP PRKCI SIRT2

GO term: compact myelin
The portion of the myelin sheath in which layers of cell membrane are tightly juxtaposed, completely excluding cytoplasm. The juxtaposed cytoplasmic surfaces form the major dense line, while the juxtaposed extracellular surfaces form the interperiod line visible in electron micrographs.
Identifier: GO:0043218
Parent terms: is a cellular anatomical structure; part of myelin sheath
Child terms with annotated genes: Schmidt-Lanterman incisure (6)
